oxotremorine-M
Homo sapiens, DSigDB

Evidence: ChEMBL activity

Targets (1):
- CYP2D6 (cytochrome P450 family 2 subfamily D member 6 (gene/pseudogene)): Potency 3981.1 nM; AC50 3981.07 nM
